Organism: Homo sapiens
Source: Harmonizome dataset GeneRIF Biological Term Annotations
Set type: biological term
Association: gene-biological term associations from literature-supported statements describing functions of genes
Measurement: association by literature curation

Genes (159):
TIMP1, SAA1, DEK, COMT, CHRNA2, MMP9, GNE, CAMP, GSTT1, IL6R, AKT1, INHBA, EDN1, HLA-DQA1, SYP, SOSTDC1, SMAD1, TNNI3, LEPR, FRZB, IL21, KCNE2, CARD14, TNNT2, IGF1,
ADRB2, EPO, GLRA1, KCNE1, DRD2, ADH1B, CLCN7, CYP3A5, TNFRSF11B, MMP8, OXTR, SERPINE1, VEGFA, SCN5A, IL36A, ABCB1, F10, GNB3, TLR4, CRP, ACE, PRNP, PPARG, EGFR, KCNH2,
NOS1AP, EPOR, MAPK3, HLA-DRB1, ALOX15, SOX2, BDKRB2, TCIRG1, TNFRSF1B, F8, KCNIP2, MSTN, KCNQ3, CCL18, MMP2, EXT1, ACTN3, LRP5, FOXM1, LRRK2, ALDH2, CDC6, LIPE, LPL, KCNQ2,
LRP4, SCARB1, TP53, CACNG3, P2RX1, BEST1, KCNE4, MAPK1, KCND2, CYP2D6, IL6, ESR2, P2RX4, G6PD, AADAC, CCL5, ALOX12, INS, SCNN1A, ESR1, GH1, SLC2A4, RHD, CACNA1A, GHRL,
LEP, INSL3, CXCL10, RORB, ATP5PF, WDR41, SLCO1B1, PTX3, ACVR1, HLA-B, IGFBP3, DPP6, DLK1, CALCA, TIMP2, PPARGC1A, CDH1, POLA1, HSD3B1, NPPB, SLC1A2, BDNF, MIF, PRL, WNT16,
CKM, CYP2C9, KRT18, DTNBP1, RBP4, IL33R, CETP, CKB, MUC1, HLA-DQB1, TLR9, KCNQ1, ATP2B4, APOE, FCGRT, SLC19A2, KCNA4, CYP19A1, CDKN1B, CYP2C19, CHEK2, ALPL, GRM1, AGT, GSTM1,
TNF, SCGB2A2, SFTPD, CXCL9, HOXD4, CHGA, MAPK14, IL1RAP, MTRR

Set: peak
